intestine polyps
Mus musculus, Mouse Genome Informatics, Mammalian Phenotype annotations of single-gene genotypes

abnormal tissue masses that protrude into the lumen of the intestine and are tethered to the wall of the intestine

Identifier: MP:0008011
Synonyms: intestinal polyposis; intestinal polyps
Parent terms: is a abnormal intestine morphology; is a gastrointestinal tract polyps
Child terms with annotated genes: colon polyps (9); duodenum polyps (3)

Genes whose perturbation gives this phenotype (10):
- Pten (phosphatase and tensin homolog): Pten<tm1Rps>/Pten<+> PMID:9990064
- Ppard (peroxisome proliferator activator receptor delta): Ppard<tm1Jps>/Ppard<tm1Jps> PMID:15048110
- Stk11 (serine/threonine kinase 11): Stk11<tm1.2Rdp>/Stk11<+> PMID:18245476; Stk11<tm1Tpm>/Stk11<+> PMID:12218179; Stk11<tm1Tpm>/Stk11<+> PMID:15480979
- Mcm2 (minichromosome maintenance complex component 2): Mcm2<tm1(cre/ERT2)Scpr>/Mcm2<tm1(cre/ERT2)Scpr> PMID:17717065
- Prkdc (protein kinase, DNA activated, catalytic polypeptide): Prkdc<tm1Gcl>/Prkdc<tm1Gcl> PMID:9990036
- Smad4 (SMAD family member 4): Smad4<E6sad>/Smad4<+> PMID:16288217
- Apc (APC, WNT signaling pathway regulator): Apc<tm1Mmt>/Apc<+> PMID:12384562; Apc<Min>/Apc<+> PMID:23118011; Apc<tm4Mmt>/Apc<+> PMID:16204028; 9 more
- Gt(ROSA)26Sor (gene trap ROSA 26, Philippe Soriano): Gt(ROSA)26Sor<tm1(RNAi:Bmpr2)Dliu>/Gt(ROSA)26Sor<+> PMID:17496203
- Cdx2 (caudal type homeobox 2): Cdx2<tm2.1Fbe>/Cdx2<+> PMID:22190642
- Trp53 (transformation related protein 53): Trp53<tm1Tyj>/Trp53<+> PMID:11696456

Further genes annotated to more specific terms (3):
Msh2, Ap1m2, Fem1a
